# alpha-1,6-mannosylglycoprotein 2-beta-N-acetylglucosaminyltransferase activity

Organism: Rattus norvegicus
Source: Gene Ontology annotations
Aspect: molecular function
Evidence codes: EXP inferred from experiment; IBA biological aspect of ancestor; IDA direct assay; IEA electronic annotation; ISO sequence orthology

Catalysis of the reaction: UDP-N-acetyl-D-glucosamine + alpha-D-mannosyl-1,6-(N-acetyl-beta-D-glucosaminyl-1,2-alpha-D-mannosyl-1,3)-beta-D-mannosyl-R = UDP + N-acetyl-beta-D-glucosaminyl-1,2-alpha-D-mannosyl-1,6-(N-acetyl-beta-D-glucosaminyl-1,2-alpha-D-mannosyl-1,3)-beta-D-mannosyl-R.

Genes annotated directly (1):
- Mgat2 (alpha-1,6-mannosyl-glycoprotein 2-beta-N-acetylglucosaminyltransferase): enables, IDA PMID:2952645; EXP PMID:7797505; IEA; IBA; 1 more

Identifier: GO:0008455
Synonyms: alpha-1,6-mannosylglycoprotein beta-1,2-N-acetylglucosaminyltransferase activity
Parent terms: is a acetylglucosaminyltransferase activity; is a catalytic activity, acting on a glycoprotein
